Transcription factor: KMT2D (lysine methyltransferase 2D)
Organism: Homo sapiens
Source: TFLink, small- and large-scale evidence

Targets (647):
ABCA10, ABCB5, ABCB9, ABCC3, ABHD17C, ACSL4, ACTN1, ACTR3B, ADAM10, ADAM28, ADAT3, ADD3, ADGRB2, ADGRB3, AGPS, AJUBA, AK4, AK5, AKAP6, AKIRIN1, ALDH16A1, ALDH3B2, AMOTL1, ANG, ANK2,
ANKFY1, ANKRD11, ANKRD2, ANKRD22, ANXA8, ANXA8L1, AP2A1, AP2A2, APBA3, APCDD1L, AQP10, ARHGAP24, ARHGAP32, ARHGEF19, ARHGEF9, ARNT, ARNT2, ARPP19, ARRDC1, ASCC2, ATF7IP2, ATG4C, ATP1A1, ATP2A2, ATP2C1,
ATP5MC3, ATP8B1, ATXN10, AXL, B4GALT6, BAG3, BAIAP2, BAP1, BARHL1, BAZ2B, BCL3, BEX2, BMI1, BMP1, BRD2, BRWD1, C15orf62, C19orf25, C1RL, C2orf42, C2orf76, C8G, CA13, CABLES2, CAPN1,
CAPN8, CAPS2, CASP4, CASTOR1, CBX3, CCAR2, CCDC144A, CCDC85C, CCM2, CCNE1, CCNL1, CCNT1, CCR3, CD36, CD82, CD83, CDC42EP1, CDH23, CDHR2, CDK5RAP2, CFAP418, CFDP1, CHEK2, CHMP6, CIMAP2,
CKAP2, CLASP1, CLCA4, CLDN6, CLN6, CLPP, CNIH3, COA1, COL6A2, COL7A1, COMT, COQ8B, CORO1C, COTL1, CPVL, CROCC, CSAD, CSNK1E, CSTA, CTNNBIP1, CTPS1, CTSD, CTXN2, CUEDC1, CUL3,
CXADR, CXXC4, CYB5R1, DAAM1, DAG1, DAGLB, DBI, DCLK1, DDR1, DDX60, DELEC1, DERA, DHODH, DHRS3, DIAPH1, DIS3L2, DLC1, DNAAF5, DNAJB2, DNAJB4, DNMBP, DOCK7, DOK7, DOT1L, DST,
DUSP6, DYNLL1, E2F7, EAF2, EDEM1, EEF1A1, EFNA1, EGFR, EHD1, EHD2, EHF, EIF2S3, EIF4A1, EIF5A2, ELF4, EMC4, EML2, ENO3, EPB41L2, EPB41L4A, EPCAM, EPDR1, EPGN, ERCC1, ERCC4,
ERFE, ERP27, ESCO1, ETV4, EVPLL, EXTL3, EYS, FAM135A, FAM13A, FAM149B1, FAM193A, FAM222A, FAM76A, FAM8A1, FASTKD5, FAT1, FAT3, FBXO27, FBXW5, FHOD3, FLNA, FMN1, FNDC11, FOXO3, FRAT2,
FRMD4B, FRMPD2, GABARAPL2, GABRE, GAD1, GADD45GIP1, GARNL3, GATAD2B, GDF15, GHITM, GNG7, GPC1, GPR141, GREB1, GRHL3, GRSF1, GSE1, GSTA4, GTF2H4, GTPBP3, HAP1, HBP1, HCAR2, HEATR3, HEBP2,
HEXIM1, HHAT, HIVEP1, HIVEP2, HJV, HK1, HM13, HMGN4, HMOX2, HNRNPD, HNRNPK, HNRNPU, HOMER3, HOMEZ, HOPX, HOXA4, HOXC6, HPS1, HR, HRAS, HRCT1, HRH1, HSD17B3, HSD17B6, HTR5A,
ICAM4, ICMT, IFI16, IFRD1, IGF2BP3, IGSF9, IL40, ILF2, INPPL1, IQANK1, ITGA3, ITGB5, ITPR2, KAT6A, KCNG3, KCNH2, KCTD1, KDSR, KLK6, KLK9, KMT2A, KMT2D, KNL1, KRABD2, KRABD3,
KRT5, KRT7, KRT8, LAMA3, LAMTOR3, LEMD1, LFNG, LIMA1, LIMS1, LONRF3, LPP, LRP5L, LRRC28, LRRC7, LRRFIP2, LTA4H, LTBP3, LZTS2, MACROD2, MAL2, MANBAL, MAP3K4, MBNL3, MCC, MCF2L2,
MDFI, MDM4, MED24, MEGF10, MEIS2, MEMO1, MFAP5, MFGE8, MGAT1, MIDN, MINDY1, MLLT1, MORF4L1, MPG, MPIG6B, MPZL2, MR1, MRPL35, MRPL54, MTA2, MTA3, MTUS1, MVB12A, MYCBPAP, MYH9,
MYL12B, MYNN, MYO18B, MYOT, NAA38, NABP1, NANOS3, NAV1, NAV2, NCAM2, NCOA7, NDST1, NDUFAF5, NDUFS4, NDUFS7, NDUFV2, NECTIN4, NFE2L2, NFKBIA, NIBAN2, NICN1, NLRX1, NMRAL1, NPAS1, NPIPB8,
NREP, NRF1, NRP1, NSMAF, NXN, OMG, OR7A5, OR9G1, OSGIN2, OVOL1, PAK6, PALMD, PALS1, PATJ, PAXX, PBX1, PCCB, PCDH1, PCDH9, PCF11, PCSK7, PDCL, PDCL3, PDHX, PFAS,
PGK1, PHACTR4, PHF19, PHLDB1, PHLDB2, PHYHIP, PIK3CA, PINLYP, PIP4P2, PITPNM1, PIWIL2, PKM, PLB1, PLD1, PLEC, PLEKHF1, PLEKHG1, PLEKHG2, PLEKHG3, PLEKHG4, PLOD2, PLXNA3, PLXNB2, PMVK, PNRC1,
POLDIP3, POTEH, POU2F3, PPAN, PPARGC1A, PPIA, PPM1L, PPP1R37, PPP2R5A, PRIM1, PRKCD, PRKCE, PRKCH, PRR15, PRSS22, PRUNE1, PSMB3, PTAFR, PTGS1, PTGS2, PTMA, PTPA, PTPN11, PTPN9, PTPRF,
PYM1, RAB11B, RAB3IP, RAB40AL, RABEPK, RAC1, RAD23B, RANBP1, RAPGEF5, RAPGEFL1, RBBP8, RBBP8NL, RBIS, RBM17, RBM39, RCC1, RCOR3, RDH10, RETREG3, RFFL, RFX1, RFX2, RGMA, RGS20, RHBDF1,
RHOBTB2, RHOBTB3, RIC3, RICTOR, RIMKLB, RMI1, RNASE4, RNF214, RNF217, RNF24, RNF39, RNF43, RPA3, RPL37A, RPRD1A, RPS29, RPS5, RRAS2, RSU1, RXRA, S100A11, S100A12, S100A2, SAA1, SACK1A,
SACK1B, SBDS, SBNO2, SCAMP4, SCNN1A, SEM1, SEMA3F, SEMA4B, SEPTIN9, SERPINB13, SERPINF1, SGK1, SH3PXD2B, SH3RF2, SIL1, SIPA1L1, SLC12A1, SLC1A4, SLC25A44, SLC25A6, SLC2A1, SLC35F2, SLC37A2, SLC44A1, SLC44A2,
SLC46A1, SLC48A1, SLC60A1, SLPI, SMAD3, SMAD6, SMAD7, SMARCD2, SMU1, SNCG, SNUPN, SOCS5, SOX6, SPAG4, SPATA12, SPATS1, SPIN1, SPMAP2, SPRY1, SPTBN2, SQSTM1, SRP68, SRRM3, SRSF3, SSBP2,
SSBP3, SSH3, STAG2, STK25, STX19, SUN1, SYNCRIP, SYT8, SYTL1, TASOR2, TBC1D22A, TBL1X, TBL1XR1, TCEANC2, TESMIN, TFEB, TGFBI, THADA, THOC7, TIA1, TIGD2, TINAGL1, TIPARP, TJAP1, TJP2,
TKT, TLE4, TMBIM1, TMBIM6, TMEM105, TMEM127, TMEM200B, TMEM214, TMEM253, TMEM40, TMEM95, TMPRSS11F, TMPRSS4, TNFAIP3, TNIP1, TNRC18, TOR1A, TP53, TPST2, TRABD, TRAF4, TRAF7, TRAJ7, TRAPPC8, TRIB1,
TRIB3, TRIM29, TRIOBP, TRIP11, TRMT2A, TRMT9B, TRPV3, TSKU, TSPAN1, TTI2, TTK, TXNL1, TXNRD2, TYSND1, TYW1, UBA1, UBE2E3, UBE2V2, UBE4B, UBOX5, UGT1A6, UNC13D, UNC93B1, USP22, USP3,
USP31, USP34, USP40, UXT, VAC14, VANGL2, VARS2, VGF, VIPR2, VPS53, VPS72, VWA7, VWC2L, WDPCP, WDR26, WDR74, WNT10A, WNT5B, WSB2, WWTR1, XDH, XKR8, XPO5, XRCC1, XXYLT1,
YAP1, YBX3, YTHDF2, ZBED6, ZBTB17, ZBTB20, ZBTB7C, ZC3H11A, ZC3H12A, ZFAND6, ZFAT, ZFP62, ZMYND8, ZNF184, ZNF219, ZNF280C, ZNF362, ZNF395, ZNF638, ZNF746, ZNF76, ZNF839
